Set: Berberine
Species: Homo sapiens
Database: Harmonizome dataset CTD Gene-Chemical Interactions
Link: http://ctdbase.org/detail.go?type=chem&acc=D001599
Set type: chemical
Association: gene-chemical associations by manual literature curation
Measurement: association by literature curation

Genes (65):
- ACTA2 (actin alpha 2, smooth muscle)
- AHR (aryl hydrocarbon receptor)
- AKT1 (AKT serine/threonine kinase 1)
- BAX (BCL2 associated X, apoptosis regulator)
- BCL2 (BCL2 apoptosis regulator)
- BCL2L1 (BCL2 like 1)
- CASP3 (caspase 3)
- CASP8 (caspase 8)
- CASP9 (caspase 9)
- CCL2 (C-C motif chemokine ligand 2)
- CCND1 (cyclin D1)
- CCND2 (cyclin D2)
- CCNE1 (cyclin E1)
- CDK2 (cyclin dependent kinase 2)
- CDK4 (cyclin dependent kinase 4)
- CDK6 (cyclin dependent kinase 6)
- CDKN1A (cyclin dependent kinase inhibitor 1A)
- CDKN1B (cyclin dependent kinase inhibitor 1B)
- CEBPA (CCAAT enhancer binding protein alpha)
- CHEK1 (checkpoint kinase 1)
- CHEK2 (checkpoint kinase 2)
- CXCL8 (C-X-C motif chemokine ligand 8)
- CYCS (cytochrome c, somatic)
- CYP1A1 (cytochrome P450 family 1 subfamily A member 1)
- EIF4EBP1 (eukaryotic translation initiation factor 4E binding protein 1)
- FAS (Fas cell surface death receptor)
- FASLG (Fas ligand)
- GSK3B (glycogen synthase kinase 3 beta)
- H2AX (H2A.X variant histone)
- HMOX1 (heme oxygenase 1)
- HNF4A (hepatocyte nuclear factor 4 alpha)
- IGF1R (insulin like growth factor 1 receptor)
- IL1B (interleukin 1 beta)
- JUN (Jun proto-oncogene, AP-1 transcription factor subunit)
- MAPK1 (mitogen-activated protein kinase 1)
- MAPK3 (mitogen-activated protein kinase 3)
- MMP14 (matrix metallopeptidase 14)
- MMP2 (matrix metallopeptidase 2)
- MPO (myeloperoxidase)
- MYC (MYC proto-oncogene, bHLH transcription factor)
- NFE2L2 (NFE2 like bZIP transcription factor 2)
- NFKBIA (NFKB inhibitor alpha)
- NGF (nerve growth factor)
- NOS2 (nitric oxide synthase 2)
- ODC1 (ornithine decarboxylase 1)
- P2RX7 (purinergic receptor P2X 7)
- PARP1 (poly(ADP-ribose) polymerase 1)
- PPARG (peroxisome proliferator activated receptor gamma)
- PRKCA (protein kinase C alpha)
- PRKCE (protein kinase C epsilon)
- PTGS2 (prostaglandin-endoperoxide synthase 2)
- RBP4 (retinol binding protein 4)
- RELA (RELA proto-oncogene, NF-kB subunit)
- RPS6 (ribosomal protein S6)
- SLC2A4 (solute carrier family 2 member 4)
- SLC6A19 (solute carrier family 6 member 19)
- SOD1 (superoxide dismutase 1)
- SREBF1 (sterol regulatory element binding transcription factor 1)
- TERT (telomerase reverse transcriptase)
- TGFB1 (transforming growth factor beta 1)
- TNF (tumor necrosis factor)
- TOP1 (DNA topoisomerase I)
- TOP2A (DNA topoisomerase II alpha)
- TP53 (tumor protein p53)
- TRAF1 (TNF receptor associated factor 1)
